Gene set: MP_THIN_ZONA_PELLUCIDA
Species: Mus musculus
Database: MSigDB 2026.2.Mm, Mammalian Phenotype Ontology
Description: reduced thickness of the solid transparent outer membrane that surrounds the developing ovum and embryo prior to implantation
Exact source: MP:0009375

Members (5):
- Zp2 (zona pellucida glycoprotein 2)
- Zp3 (zona pellucida glycoprotein 3)
- Ubb (ubiquitin B)
- Zp1 (zona pellucida glycoprotein 1)
- C1galt1 (core 1 synthase, glycoprotein-N-acetylgalactosamine 3-beta-galactosyltransferase, 1)
